Organism: Homo sapiens
Source: Enrichr library Jensen TISSUES
Set type: genes or proteins expressed in a tissue or cell type
Resource: http://tissues.jensenlab.org/

Genes (17):
CHIC1 DNMT1 H2AC4 HDDC2 LRRCC1 NOC3L PABPN1L POLR1B RLIM RPL15 RPL7L1 RRP7A SF3B6 TM2D3 TPRX1 TRIM49 WDR74

Gene set: Morula
